Compound: PEGPLERANIB SODIUM
Species: Homo sapiens
Database: DGIdb

Targets (6):
- PDGFRA (platelet derived growth factor receptor alpha): TdgClinicalTrial
- PDGFRB (platelet derived growth factor receptor beta): TdgClinicalTrial
- FLT1 (fms related receptor tyrosine kinase 1): TdgClinicalTrial
- FLT4 (fms related receptor tyrosine kinase 4): TdgClinicalTrial
- PDGFB (platelet derived growth factor subunit B): inhibitor; ChEMBL, TTD
- KDR (kinase insert domain receptor): TdgClinicalTrial
